regulation of locomotion involved in locomotory behavior (GO:0090325)
Caenorhabditis elegans, WormEnrichr library Coexpression Predicted GO Biological Process 2018

Set type: genes predicted for the term from their co-expression with genes already linked to it

Genes (200):
cls-3, eat-4, npr-17, egl-10, snn-1, tag-180, slo-1, mec-1, avr-14, odr-10, unc-25, dop-5, unc-58, lron-14, lgc-50, bug-1, ckk-1, K09E9.4, lgc-46, abts-3, mod-1, ptl-1, daf-37, lin-14, ubc-17,
mgl-3, lad-2, syd-1, glr-5, zfh-2, flp-1, ckr-2, rimb-1, acr-2, sad-1, plx-2, kin-1, lin-2, daf-5, cpna-4, lim-4, ncx-4, klu-2, che-12, dop-2, npr-16, stn-1, gpa-7, sol-1, unc-10,
F10E7.9, egl-2, frm-3, tyra-3, gpa-3, ser-3, daf-4, marc-5, trk-1, gcy-28, trp-1, madd-4, egl-19, gar-2, unc-73, K11H12.9, trp-2, lgc-57, jnk-1, M03C11.1, unc-86, unc-80, tbc-18, grk-2, B0198.3,
lgc-4, pdfr-1, nca-2, unc-77, nhr-6, mec-7, unc-13, npr-18, unc-41, tom-1, dkf-2, cpna-5, gbb-1, gpcp-1, npr-4, unc-36, osm-1, unc-14, twk-17, dop-6, npr-3, unc-31, pkc-1, egl-47, unc-17,
gcy-8, dop-1, mec-4, cwp-5, unc-104, gnrr-4, unc-2, hif-1, cal-4, egl-8, egl-21, egl-3, mgl-2, jph-1, acr-5, ser-4, flp-9, dgk-1, cha-1, tbc-16, mapk-15, acy-2, snet-1, glr-1, mca-3,
slo-2, qui-1, aex-3, unc-18, rga-6, F54C9.7, che-3, ncx-5, gcy-15, nsf-1, gcy-7, syg-1, snt-3, ceh-24, unc-32, glr-3, tbc-8, lgc-56, rpm-1, cab-1, rab-3, tpa-1, unc-103, egl-36, unc-79,
plc-1, cfi-1, nmr-1, nlp-14, clip-1, unc-9, unc-64, ida-1, unc-53, gar-1, kcnl-2, F21D12.3, ceh-17, pde-3, pde-1, lgc-39, lgc-58, snt-4, hda-4, twk-29, sbt-1, gbb-2, rbf-1, olrn-1, ccb-1,
glc-3, cmk-1, mec-18, unc-16, pde-4, twk-7, dop-3, cho-1, lgc-30, kcc-2, unc-26, ubc-21, amt-3, cdka-1, sulp-1, aat-5, twk-39, sta-1, dyn-1, tax-6, npr-27, camt-1, scd-2, unc-7, ptp-3
